Organism: Sus scrofa
Source: Gene Ontology annotations
Aspect: biological process
Evidence codes: IBA biological aspect of ancestor; IEA electronic annotation

Genes annotated directly (3):
- PAX1 (paired box 1): involved in, IBA
- SCEL (sciellin): involved in, IEA
- UBR3 (ubiquitin protein ligase E3 component n-recognin 3): involved in, IEA

Further genes annotated to more specific terms (134):
- ADAM10 (ADAM metallopeptidase domain 10)
- ALX1 (ALX homeobox 1)
- ATF2 (activating transcription factor 2)
- ATP6AP2 (ATPase H+ transporting accessory protein 2)
- BMP7 (bone morphogenetic protein 7)
- CASP8 (caspase 8)
- CELSR1 (cadherin EGF LAG seven-pass G-type receptor 1)
- CHD7 (chromodomain helicase DNA binding protein 7)
- CHRD (chordin)
- CNOT1 (CCR4-NOT transcription complex subunit 1)
- CNOT3 (CCR4-NOT transcription complex subunit 3)
- COL1A1 (collagen type I alpha 1 chain)
- CRB2 (crumbs cell polarity complex component 2)
- CTNNB1 (catenin beta 1)
- DACT1 (dishevelled binding antagonist of beta catenin 1)
- DEAF1 (DEAF1 transcription factor)
- DLL1 (delta like canonical Notch ligand 1)
- DLX1 (distal-less homeobox 1)
- DLX2 (distal-less homeobox 2)
- DLX3 (distal-less homeobox 3)
- DLX4 (distal-less homeobox 4)
- DLX5 (distal-less homeobox 5)
- DLX6 (distal-less homeobox 6)
- DSCAML1 (DS cell adhesion molecule like 1)
- DSP (desmoplakin)
- DVL1 (dishevelled segment polarity protein 1)
- DYNC2I1 (dynein 2 intermediate chain 1)
- E2F7 (E2F transcription factor 7)
- E2F8 (E2F transcription factor 8)
- EDN1 (endothelin 1)
- EDNRA (endothelin receptor type A)
- EIF4A3 (eukaryotic translation initiation factor 4A3)
- EMP2 (epithelial membrane protein 2)
- FGFR2 (fibroblast growth factor receptor 2)
- FOXB1 (forkhead box B1)
- FOXC1 (forkhead box C1)
- FOXC2 (forkhead box C2)
- FOXF1 (forkhead box F1)
- FOXI3 (forkhead box I3)
- FURIN (furin, paired basic amino acid cleaving enzyme)
- FUZ (fuzzy planar cell polarity protein)
- GATA3 (GATA binding protein 3)
- GCM1 (glial cells missing transcription factor 1)
- GGNBP2 (gametogenetin binding protein 2)
- GRHL2 (grainyhead like transcription factor 2)
- GSC (goosecoid homeobox)
- HAND1 (heart and neural crest derivatives expressed 1)
- HAND2 (heart and neural crest derivatives expressed 2)
- HDAC3 (histone deacetylase 3)
- HES1 (hes family bHLH transcription factor 1)
- HEY2 (hes related family bHLH transcription factor with YRPW motif 2)
- HINFP (histone H4 transcription factor)
- HOPX (HOP homeobox)
- HORMAD1 (HORMA domain containing 1)
- HOXA1 (homeobox A1)
- HOXA11 (homeobox A11)
- HOXA2 (homeobox A2)
- HOXA3 (homeobox A3)
- HOXA4 (homeobox A4)
- HOXA9 (homeobox A9)
- HOXB3 (homeobox B3)
- HOXB4 (homeobox B4)
- HOXB9 (homeobox B9)
- HOXC11 (homeobox C11)
- HOXC4 (homeobox C4)
- HOXC9 (homeobox C9)
- HOXD11 (homeobox D11)
- HOXD3 (homeobox D3)
- HOXD4 (homeobox D4)
- HOXD9 (homeobox D9)
- IFITM5 (interferon induced transmembrane protein 5)
- IGF2 (insulin like growth factor 2)
- IRX5 (iroquois homeobox 5)
- ISL1 (ISL LIM homeobox 1)
- KAT5 (lysine acetyltransferase 5)
- KBTBD8 (kelch repeat and BTB domain containing 8)
- KLHL12 (kelch like family member 12)
- LHX1 (LIM homeobox 1)
- LRP2 (LDL receptor related protein 2)
- LRP6 (LDL receptor related protein 6)
- MARCKS (myristoylated alanine rich protein kinase C substrate)
- MESP1 (mesoderm posterior bHLH transcription factor 1)
- MESP2 (mesoderm posterior bHLH transcription factor 2)
- MTHFD1L (methylenetetrahydrofolate dehydrogenase (NADP+ dependent) 1 like)
- NIPBL (NIPBL cohesin loading factor)
- NKX3-1 (NK3 homeobox 1)
- NOLC1 (nucleolar and coiled-body phosphoprotein 1)
- OSR1 (odd-skipped related transcription factor 1)
- OXTR (oxytocin receptor)
- PDGFRA (platelet derived growth factor receptor alpha)
- PHACTR4 (phosphatase and actin regulator 4)
- PKD1 (polycystin 1, transient receptor potential channel interacting)
- PKD2 (polycystin 2, transient receptor potential cation channel)
- PLK4 (polo like kinase 4)
- PLXNA2 (plexin A2)
- PLXNB2 (plexin B2)
- POU5F1 (POU class 5 homeobox 1)
- PPP2R3A (protein phosphatase 2 regulatory subunit B''alpha)
- PRICKLE1 (prickle planar cell polarity protein 1)
- PTPRR (protein tyrosine phosphatase receptor type R)
- RALA (RAS like proto-oncogene A)
- RBP4 (retinol binding protein 4)
- RLN2 (relaxin 2)
- SCRIB (scribble planar cell polarity protein)
- SEMA3C (semaphorin 3C)
- SEMA4C (semaphorin 4C)
- SIX4 (SIX homeobox 4)
- SOX10 (SRY-box transcription factor 10)
- SOX11 (SRY-box transcription factor 11)
- SOX9 (SRY-box transcription factor 9)
- SRF (serum response factor)
- SSBP3 (single stranded DNA binding protein 3)
- SULF1 (sulfatase 1)
- SULF2 (sulfatase 2)
- TAF10 (TATA-box binding protein associated factor 10)
- TBX18 (T-box transcription factor 18)
- TCOF1 (treacle ribosome biogenesis factor 1)
- TFAP2C (transcription factor AP-2 gamma)
- TFEB (transcription factor EB)
- TGFB1 (transforming growth factor beta 1)
- TMED2 (transmembrane p24 trafficking protein 2)
- TMEM107 (transmembrane protein 107)
- TRAF6 (TNF receptor associated factor 6)
- TRIM71 (tripartite motif containing 71)
- TRIP6 (thyroid hormone receptor interactor 6)
- TWIST1 (twist family bHLH transcription factor 1)
- UCMA (upper zone of growth plate and cartilage matrix associated)
- VASP (vasodilator stimulated phosphoprotein)
- VPS54 (VPS54 subunit of GARP complex)
- WNT11 (Wnt family member 11)
- WNT5A (Wnt family member 5A)
- ZNF404 (zinc finger protein 404)
- ZP3 (zona pellucida glycoprotein 3)
- ZPR1 (ZPR1 zinc finger)

GO term: embryo development ending in birth or egg hatching
The process whose specific outcome is the progression of an embryo over time, from zygote formation until the end of the embryonic life stage. The end of the embryonic life stage is organism-specific and may be somewhat arbitrary; for mammals it is usually considered to be birth, for insects the hatching of the first instar larva from the eggshell.
Identifier: GO:0009792
Parent terms: is a embryo development; is a animal gross anatomical part developmental process
Child terms with annotated genes: chordate embryonic development (132); embryonic process involved in female pregnancy (1); fetal process involved in parturition (1)
